# 2-iminobutanoate/2-iminopropanoate deaminase activity

Organism: Macaca mulatta
Source: Gene Ontology annotations
Aspect: molecular function
Evidence codes: IEA electronic annotation

Catalyzes the hydrolytic deamination of imine intermediates formed by several types of pyridoxal-5'-phosphate-dependent dehydratases, such as EC 4.3.1.19 and EC 4.3.1.17.

Genes annotated directly (2):
- LOC698724 (2-iminobutanoate/2-iminopropanoate deaminase): enables, IEA
- RIDA (reactive intermediate imine deaminase A): enables, IEA

Identifier: GO:0120241
Parent terms: is a deaminase activity
